LINC02276
Homo sapiens, Enrichr library lncHUB lncRNA Co-Expression

Set type: genes whose expression correlates most with the named gene across public RNA-seq samples
Resource: https://amp.pharm.mssm.edu/lnchub/

Genes (100):
MUC15, WSCD2, WDR86, MATN2, DRC11, SLC30A2, ZNF804B, SNTA1, CTSB, CPQ, GRIN2C, EXOC6, NDUFB2, C16orf46, LCN12, PPP1R14C, PEF1, SELENOV, REEP5, PEBP1, TMEM50B, DUOX1, FAM167A, NPC2, CRYGN,
TMED4, CRYBG3, FSCN2, SLC26A4, EIF2B2, KHDRBS2, IPCEF1, TPO, IFTAP, DIO1, B3GNT9, INPP5J, SLC25A29, LIPG, SORBS2, IYD, CREB3L2, KCNJ16, ARMCX2, RILP, LRRC2, CCDC28A, SLC4A5, TPMT, HIRA,
NKX2-1, CLIC3, ATOH8, SNX5, CLIC2, HHEX, ZBED2, AFAP1L2, FOXE1, RIOX2, IL15, CYRIA, TMEM233, VEGFC, MTCH1, LPCAT2, TRMT9B, NPNT, C16orf89, SYTL3, SFTA3, SNX1, TXNL1, DIO2, NALF2,
DMRT3, TMEM243, CLN5, LRGUK, ST6GAL2, ID4, C22orf39, STX12, SLC26A7, ADIG, ESAM, MESD, OTOS, PDE8B, DUOXA1, CPVL, TG, PLPP3, OR2W3, RSPH6A, TSHR, PFKFB2, SDC2, PAX8, ECRG4
